# Intellectual Developmental Disorder with Macrocephaly, Seizures, and Speech Delay

Organism: Homo sapiens
Source: Rat Genome Database disease ontology annotations
Evidence codes: IAGP association of genotype and phenotype

This disease is a neurodevelopmental disorder characterized by impaired intellectual development, poor speech, postnatal macrocephaly, and seizures.

Genes annotated directly (2):
- NTNG2 (netrin G2): IAGP from ClinVar PMID:25741868
- PAK1 (p21 (RAC1) activated kinase 1): IAGP from ClinVar; IAGP from OMIM; IAGP from ClinVar PMID:10975528; 2 more

Identifier: DOID:9009239
Synonyms: IDDMSSD
Parent terms: is a intellectual disability; is a epilepsy; is a Macrocephaly; is a Language Development Disorders
